PUM1 (Homo sapiens): relations recorded in curated interaction databases

PUM1 interacts with AATF (BioGRID) [PMID 31363146]; AGO1 (BioGRID) [PMID 29395067]; AGO2 (BioGRID) [PMID 29395067]; AGO3 (BioGRID) [PMID 29395067]; AKAP1 (BioGRID) [PMID 34079125]; ALG13 (BioGRID) [PMID 29395067]; ANKRD17 (BioGRID) [PMID 29395067]; ANXA5 (BioGRID) [PMID 22939629]; APOBEC3D (BioGRID) [PMID 33961781]; ATXN1 (IntAct/BioGRID/HPRD) [PMID 16713569]; ATXN2 (BioGRID) [PMID 29395067]; ATXN2L (BioGRID) [PMID 29395067]; AURKB (BioGRID) [PMID 23443559]; BAG2 (BioGRID) [PMID 33961781]; BICC1 (BioGRID) [PMID 29395067]; BIRC3 (BioGRID) [PMID 30948266]; BMI1 (BioGRID) [PMID 24457600]; C9orf78 (BioGRID) [PMID 35241646]; CAND1 (IntAct/BioGRID) [PMID 21145461]; CAPRIN1 (BioGRID) [PMID 29395067]; CAPZB (BioGRID) [PMID 35271311]; CCAT1 (BioGRID) [PMID 34431227]; CCDC8 (BioGRID) [PMID 24711643]; CCNF (BioGRID) [PMID 36114006]; CDC5L (IntAct) [PMID 20467437].
PUM1 interacts with CDKN1A (BioGRID) [PMID 23443559]; CELF1 (BioGRID) [PMID 29395067]; CELF2 (BioGRID) [PMID 29395067]; CELF5 (IntAct/BioGRID) [PMID 28514442, 33961781]; CEP135 (IntAct) [PMID 35709258]; CEP85 (BioGRID) [PMID 29395067]; CFTR (IntAct) [PMID 36012204]; CLASRP (IntAct/BioGRID) [PMID 28514442, 33961781]; CLEC16A (BioGRID) [PMID 36538041]; CLNS1A (BioGRID) [PMID 22939629]; CLOCK (BioGRID) [PMID 33961781]; CNOT1 (BioGRID) [PMID 29395067]; CNOT10 (BioGRID) [PMID 29395067]; CNOT11 (BioGRID) [PMID 29395067]; CNOT2 (BioGRID) [PMID 29395067]; CNOT3 (BioGRID) [PMID 29395067]; CNOT7 (BioGRID) [PMID 29395067]; CNOT8 (IntAct/DIP/BioGRID) [PMID 16715093, 29395067]; CNOT9 (BioGRID) [PMID 29395067]; CPEB1 (IntAct/BioGRID) [PMID 35140242]; CPEB4 (BioGRID) [PMID 29395067]; CSDE1 (BioGRID) [PMID 29395067]; CYB5B (BioGRID) [PMID 33961781]; DAZL (BioGRID) [PMID 29395067]; DDX1 (BioGRID) [PMID 29395067].
PUM1 interacts with DDX3X (BioGRID) [PMID 29395067]; DDX6 (BioGRID) [PMID 29395067]; DICER1 (IntAct) [PMID 21858095]; DOT1L (BioGRID) [PMID 35850772]; DSTN (BioGRID) [PMID 22939629]; DZIP3 (BioGRID) [PMID 29395067]; E2F4 (BioGRID) [PMID 35253629]; EFEMP1 (BioGRID) [PMID 33961781]; EGFR (BioGRID) [PMID 24797263]; EGLN3 (BioGRID) [PMID 26972000]; EIF4ENIF1 (BioGRID) [PMID 29395067]; EIF5 (IntAct/BioGRID) [PMID 21988832]; ELAVL1 (BioGRID) [PMID 19322201]; ELAVL2 (IntAct/BioGRID) [PMID 28514442, 33961781]; EP300 (BioGRID) [PMID 33742100]; EYA2 (IntAct/BioGRID) [PMID 27880917]; FAM120A (BioGRID) [PMID 29395067, 33961781]; FAM120C (BioGRID) [PMID 29395067]; FAM98A (BioGRID) [PMID 29395067]; FBL (BioGRID) [PMID 34079125]; FBXO6 (BioGRID) [PMID 22268729]; FBXW11 (BioGRID) [PMID 25515538]; FBXW7 (BioGRID) [PMID 33658012]; FMR1 (BioGRID) [PMID 29395067]; FOXG1 (IntAct/BioGRID) [PMID 25609649].
PUM1 interacts with FOXI2 (IntAct/BioGRID) [PMID 25609649]; FOXQ1 (IntAct/BioGRID) [PMID 25609649]; FUBP3 (BioGRID) [PMID 29395067]; FXR1 (BioGRID) [PMID 29395067]; FXR2 (BioGRID) [PMID 29395067]; G3BP1 (BioGRID) [PMID 26777405, 29395067]; G3BP2 (BioGRID) [PMID 29395067]; GARRE1 (BioGRID) [PMID 29395067]; GLDC (BioGRID) [PMID 34244482]; GLE1 (BioGRID) [PMID 29395067]; GPR37 (IntAct) [PMID 32814053]; GRN (IntAct) [PMID 32814053]; GRSF1 (BioGRID) [PMID 29395067]; GSPT2 (BioGRID) [PMID 33961781]; GTPBP1 (BioGRID) [PMID 29395067]; GUSBP5 (BioGRID) [PMID 33961781]; HELZ (BioGRID) [PMID 29395067]; HNRNPC (BioGRID) [PMID 33961781]; HNRNPH1 (BioGRID) [PMID 26760575]; HNRNPUL2 (BioGRID) [PMID 33961781]; HSPA1A (BioGRID) [PMID 33961781]; HSPA1B (BioGRID) [PMID 33961781]; HSPA7 (BioGRID) [PMID 33961781]; HSPA8 (BioGRID) [PMID 33961781]; HSPB1 (BioGRID) [PMID 22939629].
PUM1 interacts with HSPBP1 (BioGRID) [PMID 33961781]; IGF2BP1 (BioGRID) [PMID 29395067]; IGF2BP2 (BioGRID) [PMID 29395067]; IGF2BP3 (BioGRID) [PMID 29395067]; ILF2 (BioGRID) [PMID 33961781]; ITGA4 (BioGRID) [PMID 22623428]; KDF1 (BioGRID) [PMID 32239614]; KIAA0753 (BioGRID) [PMID 24613305]; KRT8 (BioGRID) [PMID 34079125]; LAGE3 (BioGRID) [PMID 22939629]; LARP4 (BioGRID) [PMID 29395067]; LARP4B (BioGRID) [PMID 29395067, 33961781]; LATS1 (BioGRID) [PMID 34079125]; LIN28A (BioGRID) [PMID 33961781]; LITAF (IntAct/BioGRID) [PMID 28514442, 33961781]; LMBR1L (BioGRID) [PMID 31073040]; LOXL4 (BioGRID) [PMID 33961781]; LRRK2 (IntAct) [PMID 31046837]; LSM12 (BioGRID) [PMID 29395067]; LSM14A (BioGRID) [PMID 29395067]; MAGEA3 (BioGRID) [PMID 31267705]; MAGED1 (BioGRID) [PMID 29395067]; MATR3 (IntAct/BioGRID) [PMID 26496610]; MCRIP1 (BioGRID) [PMID 29395067]; MCRIP2 (BioGRID) [PMID 29395067].
PUM1 interacts with MEN1 (BioGRID) [PMID 35850772]; MEX3A (BioGRID) [PMID 29395067]; MEX3B (BioGRID) [PMID 29395067]; MEX3D (BioGRID) [PMID 29395067]; MIR1-1 (BioGRID) [PMID 28431233]; MIR1-2 (BioGRID) [PMID 28431233]; MIR106A (BioGRID) [PMID 28431233]; MIR106B (BioGRID) [PMID 28431233]; MIR107 (BioGRID) [PMID 28431233]; MIR128-2 (BioGRID) [PMID 28431233]; MIR138-1 (BioGRID) [PMID 28431233]; MIR138-2 (BioGRID) [PMID 28431233]; MIR140 (BioGRID) [PMID 28431233]; MIR143 (BioGRID) [PMID 28431233]; MIR145 (BioGRID) [PMID 28431233]; MIR15B (BioGRID) [PMID 28431233]; MIR17 (BioGRID) [PMID 28431233]; MIR18B (BioGRID) [PMID 28431233]; MIR199A1 (BioGRID) [PMID 28431233]; MIR199A2 (BioGRID) [PMID 28431233]; MIR19B1 (BioGRID) [PMID 28431233]; MIR19B2 (BioGRID) [PMID 28431233]; MIR200A (BioGRID) [PMID 28431233]; MIR200B (BioGRID) [PMID 28431233]; MIR206 (BioGRID) [PMID 28431233].
PUM1 interacts with MIR20A (BioGRID) [PMID 28431233]; MIR20B (BioGRID) [PMID 28431233]; MIR21 (BioGRID) [PMID 28431233]; MIR214 (BioGRID) [PMID 28431233]; MIR25 (BioGRID) [PMID 28431233]; MIR29A (BioGRID) [PMID 28431233]; MIR29C (BioGRID) [PMID 28431233]; MIR34A (BioGRID) [PMID 28431233]; MIR9-3 (BioGRID) [PMID 28431233]; MIR92A2 (BioGRID) [PMID 28431233]; MIR93 (BioGRID) [PMID 28431233]; MIR98 (BioGRID) [PMID 28431233]; MIRLET7A1 (BioGRID) [PMID 28431233]; MIRLET7A2 (BioGRID) [PMID 28431233]; MIRLET7A3 (BioGRID) [PMID 28431233]; MIRLET7D (BioGRID) [PMID 28431233]; MIRLET7E (BioGRID) [PMID 28431233]; MIRLET7F1 (BioGRID) [PMID 28431233]; MIRLET7F2 (BioGRID) [PMID 28431233]; MIRLET7G (BioGRID) [PMID 28431233]; MIRLET7I (BioGRID) [PMID 28431233]; MKRN1 (BioGRID) [PMID 31640799]; MKRN2 (BioGRID) [PMID 29395067]; MOV10 (BioGRID) [PMID 29395067]; MSI1 (BioGRID) [PMID 33961781].
PUM1 interacts with MYC (BioGRID) [PMID 29467282]; NBEAL2 (IntAct) [PMID 29187380]; NR2C2 (BioGRID) [PMID 30463901]; NTRK1 (BioGRID) [PMID 25921289]; NUDT19 (BioGRID) [PMID 29395067]; NUFIP2 (BioGRID) [PMID 29395067]; NUP35 (BioGRID) [PMID 32344865]; NUP42 (BioGRID) [PMID 29395067, 33961781]; OTUD4 (BioGRID) [PMID 29395067]; OTULIN (BioGRID) [PMID 31504727]; PABPC1 (BioGRID) [PMID 29395067]; PABPC4 (BioGRID) [PMID 29395067]; PABPC5 (BioGRID) [PMID 33961781]; PAICS (BioGRID) [PMID 22939629]; PAIP2 (BioGRID) [PMID 29395067]; PARP12 (BioGRID) [PMID 29395067]; PATL1 (BioGRID) [PMID 29395067]; PLEKHA4 (BioGRID) [PMID 31091453]; PRKN (BioGRID) [PMID 35256949]; PRMT1 (BioGRID) [PMID 29395067]; PRR12 (IntAct/BioGRID) [PMID 21988832]; PRR3 (BioGRID) [PMID 33961781]; PRRC2A (BioGRID) [PMID 29395067]; PRRC2B (BioGRID) [PMID 29395067]; PRRC2C (BioGRID) [PMID 29395067].
PUM1 interacts with PRTN3 (BioGRID) [PMID 33961781]; PTBP3 (IntAct/BioGRID) [PMID 22575643, 29395067]; PUM2 (BIND/BioGRID) [PMID 11336708, 29395067]; PURG (BioGRID) [PMID 33961781]; PYHIN1 (BioGRID) [PMID 28077445]; R3HDM1 (BioGRID) [PMID 29395067]; R3HDM2 (BioGRID) [PMID 29395067]; RAVER1 (BioGRID) [PMID 29395067]; RBFOX2 (IntAct/BioGRID) [PMID 26186194, 28514442, 33961781]; RBM39 (BioGRID) [PMID 28302793]; RBM47 (BioGRID) [PMID 29395067, 33961781]; RBMS1 (BioGRID) [PMID 29395067]; RBMS2 (BioGRID) [PMID 29395067, 33961781]; RC3H1 (BioGRID) [PMID 26170170, 29395067]; RC3H2 (BioGRID) [PMID 29395067]; RIOK1 (BioGRID) [PMID 21081503]; RNF113A (BioGRID) [PMID 35819319]; RNF214 (BioGRID) [PMID 29395067]; RPS20 (BioGRID) [PMID 34079125]; RPTOR (BioGRID) [PMID 25940091]; SAMD4A (IntAct) [PMID 36931259]; SAMD4B (BioGRID) [PMID 29395067]; SAV1 (IntAct/BioGRID) [PMID 24255178]; SEC16A (IntAct/BioGRID) [PMID 26496610]; SECISBP2 (BioGRID) [PMID 29395067].
PUM1 interacts with SEPHS1 (BioGRID) [PMID 22939629, 26344197]; SFN (IntAct/BioGRID) [PMID 36931259]; SIAH1 (BioGRID) [PMID 30269240]; SIRT7 (BioGRID) [PMID 22586326]; SMAD1 (BIND/IntAct/BioGRID/HPRD) [PMID 15231748]; SMAP2 (BioGRID) [PMID 29395067]; SMG5 (BioGRID) [PMID 29395067]; SMG7 (BioGRID) [PMID 29395067]; SNRNP70 (BioGRID) [PMID 29802200]; SPSB2 (BioGRID) [PMID 33961781]; SPSB4 (BioGRID) [PMID 33961781]; STAU1 (BioGRID) [PMID 36232890]; STAU2 (BioGRID) [PMID 29395067]; STIP1 (BioGRID) [PMID 33239621]; STRAP (BioGRID) [PMID 29395067]; SYNCRIP (BioGRID) [PMID 29395067]; SYNE3 (BioGRID) [PMID 34079125]; TDRD3 (BioGRID) [PMID 29395067]; TIAL1 (BioGRID) [PMID 29395067]; TIPARP (BioGRID) [PMID 35439318]; TNIP2 (BioGRID) [PMID 27609421]; TNRC6A (BioGRID) [PMID 29395067]; TNRC6B (BioGRID) [PMID 29395067]; TNRC6C (BioGRID) [PMID 29395067]; TOP3B (BioGRID) [PMID 29395067, 35748872].
PUM1 interacts with TRIM11 (IntAct/BioGRID) [PMID 28514442, 33961781]; TRIM14 (BioGRID) [PMID 29053956]; TRIM24 (BioGRID) [PMID 35803934]; TRIM25 (BioGRID) [PMID 29117863]; TRIM50 (BioGRID) [PMID 28431233]; TRIM56 (BioGRID) [PMID 29395067]; TRIM67 (BioGRID) [PMID 36215168]; TUT4 (BioGRID) [PMID 29395067]; UBAP2 (BioGRID) [PMID 29395067]; UBAP2L (BioGRID) [PMID 29395067]; UFL1 (BioGRID) [PMID 32807901]; UNK (BioGRID) [PMID 29395067]; UPF1 (BioGRID) [PMID 29395067]; USP10 (BioGRID) [PMID 29395067]; VCAM1 (IntAct) [PMID 22623428]; VIRMA (BioGRID) [PMID 29507755]; VPS26A (BioGRID) [PMID 22939629]; WFS1 (IntAct) [PMID 32814053]; XPO1 (BioGRID) [PMID 26673895]; YTHDF1 (BioGRID) [PMID 29395067]; YTHDF2 (BioGRID) [PMID 29395067]; YTHDF3 (BioGRID) [PMID 29395067]; YWHAB (IntAct/BioGRID) [PMID 24255178, 35271311, 36931259]; YWHAE (IntAct/BioGRID) [PMID 36931259]; YWHAG (IntAct/BioGRID) [PMID 36931259].
PUM1 interacts with YWHAH (IntAct/BioGRID) [PMID 36931259]; YWHAQ (IntAct/BioGRID) [PMID 36931259]; YWHAZ (IntAct/BioGRID) [PMID 36931259]; ZC3H7A (BioGRID) [PMID 29395067, 30995489]; ZC3HAV1 (BioGRID) [PMID 29395067]; ZCCHC24 (BioGRID) [PMID 29395067]; ZCCHC3 (BioGRID) [PMID 29395067]; ZFP36 (BioGRID) [PMID 29395067]; ZFP36L1 (IntAct) [PMID 36931259]; ZFP36L2 (BioGRID) [PMID 29395067]; ZRANB1 (BioGRID) [PMID 35944360].